ZBED4 (zinc finger BED-type containing 4)
Homo sapiens, ChEA3 tissue library, upper GI

Content: genes co-expressed with the factor in samples of this tissue

Co-expressed genes (300):
ZNF142, JSRP1, CPSF4, EEF1A1P30, CBX2, FTH1P15, U40455.1, AC005189.6, RPS4XP4, RP11-341D18.6, XPO6, GBA1, RP11-385J1.3, ACTR1B, HNRNPA1P16, ZNF623, CRTAC1, GABRB1, RPL7AP8, SLC67A1-AS, RPL12P10, DNMT3B, SETP9, PLK5, ZNF624,
ZBED10P, CHMP4B, URB1, TAF5L, IGF2R, IRAK1, WDR44, GCN1, RAPGEF5, PACSIN3, RPL7P19, SLC38A10, CNOT1, ENO1P4, EIF4EBP2, RP11-386M24.4, KBTBD4, PARP14, TNN, NOS3, ZDHHC5, BLTP2, TRIM14, CHPF2, AMBRA1,
MMS19, BCL9L, RAB35, POLR1B, EIF4A1, UBTD1, PITRM1, GGT1, NDST1, GPR137, MCU, RP11-665C16.9, IARS1, SLC36A1, EIF4G2, EVC, MYBBP1A, RAI1, VAPB, DIAPH1, YBX2, DLST, NCKAP1, DNAJC5, AC002366.3,
IARS2, AC027612.3, ZNF607, FAM199X, CANX, INCENP, ODR4, SNORC, NT5C2, PCNX3, HTT, PLS3, ZFP91, ATP2A2, RP11-267M23.6, UBQLN1, KMT2D, RP11-101E3.5, CHTF8, TOM1L2, HNRNPLP2, GTPBP6, AC004019.10, IL6R, PSMC4,
EEF1A1P4, PHF2, RRP1B, SLFNL1, RPL5P3, NUP205, TEAD4, PITPNB, NUP210, CEMP1, SRCAP, WWC2, EDC4, KHSRP, PRPF8, WASHC5, TPCN1, FASN, ITGB4, PAICS, RPN2, TRAF3, PSKH1, TAF6, RPL31P63,
AC024592.12, PRKDC, ARHGEF11, RNPEPL1, SH2D5, GATA3, PLXNA1, GUSBP4, RPUSD1, ZIC2, UBR5, ARHGEF34P, ILRUN, GUCD1, ZC3H7B, DNAJC13, TMEM186, PPIP5K1, CLCN4, GORASP1, LAMA5, HSPA7, CEP164, CDCA7, STARD7,
EIF4A1P2, GLRB, PACS1, EIF4G1, PDIA3, DAB2IP, ADAM15, UBE3C, HOXC12, LHX6, LGALS3BP, FAM81A, SLC7A1, COBLL1, MDFI, CHST15, SLC39A9, RTEL1, RAD21, ACLY, ITPR3, SLC38A1, HELZ2, AC016712.2, RFWD3,
FERMT1, CORO1C, IQGAP1, GTF2IP4, HPS6, AP5B1, TP53TG5, ARTN, GATB, CEP170B, ZNF768, DKK1, RP11-343C2.11, SNRNP200, TMEM74B, YY1AP1, LDLRAD4, HAUS6P1, MGAT4B, ADCY3, NUP188, ZNF579, APPL2, TJP2, SLC44A2,
ARFGAP1, RP13-39P12.2, POLR1A, ZNF845, USP9X, EIF3B, HMGN2P3, NOC2L, NAA25, POM121, PIP5K1A, CS, CELSR2, RPL4, SLC29A2, GPR75, GJD3, MPRIP, SBF1, CHD8, FJX1, COX7B2, MYOF, YDJC, RETSAT,
RCBTB1, PES1, AP1G1, HUWE1, ZSCAN29, OCRL, H2AC14, SENP3, PRRC2A, ATP1A1, ARHGAP17, RPS15AP11, MICALL1, SUPT20HL2, MYH9, VAV2, NSD1, BRAT1, LARP1, PRRC2B, SEC16A, SMARCD1, HIRA, WNT7B, ITPKC,
RP11-83M16.3, ADGRF3, PLEC, GANAB, BZW1P2, USP19, CAPN1, USP18, PCDHB8, CYP2S1, POMGNT1, PXN, GOT2, ACOT8, ARHGEF1, SPINDOC, ATL2, GGT7, IFFO2, SLC23A2, RELL2, AHCY, SHANK3, RASGRF1, ADAT3,
MCTS2, TUT1, ADO, FLNB, RP11-57G10.1, PPIAP14, KCTD5, SH3TC1, CDH3, PRPS1P2, LTBR, SLC39A14, PCNPP1, CDR2L, CNTN4, CLUH, PKDREJ, LASP1, DDIAS, PSMD2, MTOR, NUDT4B, NUDT4P2, LRRC45, DOCK1
